Gene set: chorion
Species: Homo sapiens
Database: Harmonizome dataset COMPARTMENTS Text-mining Protein Localization Evidence Scores
Description: The outer membrane of the two membranes enclosing the embryo in reptiles, birds, and mammals. In placental mammals it contributes to the development of the placenta. (BRENDA Tissue and Enzyme Source Ontology, BTO_0000252)
Set type: cellular component
Association: protein-cellular component associations from automated text-mining of biomedical literature
Measurement: association by text-mining

Genes (35):
MANBA, UBE2D3, ASPG, PIGY, AGPS, ZFP36, ACD, DBT, GH2, SPN, DAZL, KLK11, BLOC1S6, DPT, STAB2, PIDD1, ISG15, AXIN2, PYGB, PYGL, PYGM, CD82, GUSB, HM13, CSN1S1,
RXRA, MECOM, CALR, GH1, GLA, HSPA4, KLF10, RPTOR, TERF1, PPP1R12A
